Compound: N-(3-OXODODECANOYL)HOMOSERINELACTONE
Species: Homo sapiens
Database: DGIdb

Targets (6):
- CHUK (component of inhibitor of nuclear factor kappa B kinase complex): DTC
- MAPK11 (mitogen-activated protein kinase 11): DTC
- MAPK12 (mitogen-activated protein kinase 12): DTC
- MAPK13 (mitogen-activated protein kinase 13): DTC
- MAPK14 (mitogen-activated protein kinase 14): DTC
- RELA (RELA proto-oncogene, NF-kB subunit): DTC
